Colonocytes, NA
Homo sapiens, singleCellBase

Subtypes: Mature colonocytes
Papers: Colonic epithelial cell diversity in health and inflammatory bowel disease
Tissue: NA

Markers, PMID 30814735 (2):
- BEST4 (bestrophin 4)
- OTOP2 (otopetrin 2)

Markers, PMID 30814735 (1):
GUCA2B

Markers, PMID 30814735 (2):
HES4, SPIB
